Organism: Homo sapiens
Source: miEAA, miRWalk GO mature

microRNAs (25):
- hsa-let-7c-5p
- hsa-miR-1-3p
- hsa-miR-10a-5p
- hsa-miR-122-5p
- hsa-miR-124-3p
- hsa-miR-133a-3p
- hsa-miR-155-5p
- hsa-miR-15a-5p
- hsa-miR-16-5p
- hsa-miR-17-5p
- hsa-miR-192-5p
- hsa-miR-193b-3p
- hsa-miR-21-5p
- hsa-miR-28-5p
- hsa-miR-30a-5p
- hsa-miR-30e-5p
- hsa-miR-335-5p
- hsa-miR-346
- hsa-miR-375-3p
- hsa-miR-652-3p
- hsa-miR-7-5p
- hsa-miR-744-5p
- hsa-miR-877-3p
- hsa-miR-9-5p
- hsa-miR-98-5p

microRNA set: GO0031032 actomyosin structure organization
